Organism: Homo sapiens
Source: miEAA, NPInter precursor

microRNAs (5):
- hsa-mir-122
- hsa-mir-137
- hsa-mir-222
- hsa-mir-24-1
- hsa-mir-411

microRNA set: NONHSAG053894
